regulation of aerobic respiration
Homo sapiens, Harmonizome dataset GO Biological Process Annotations 2023

Link: http://amigo.geneontology.org/amigo/term/GO_1903715
Set type: biological process
Association: gene-biological process associations from curated gene annotations
Measurement: association by literature curation

Genes (18):
ABCD1, ACTN3, AK4, ARL2, ATP7A, CBFA2T3, COX7A1, COX7A2, COX7A2L, COX7A2P2, IDE, MACROH2A1, NOP53, PINK1, SHMT2, SLC25A33, UQCC2, VCP
